Organism: Homo sapiens
Source: DisGeNET, all sources
Class: Anatomical Abnormality

Score 0.1 to 0.3 (22):
- AKT1 (AKT serine/threonine kinase 1)
- BMPR1B (bone morphogenetic protein receptor type 1B)
- COL4A1 (collagen type IV alpha 1 chain)
- DAG1 (dystroglycan 1)
- FKTN (fukutin)
- HSPG2 (heparan sulfate proteoglycan 2)
- PTEN (phosphatase and tensin homolog)
- GDF5 (growth differentiation factor 5)
- LARGE1 (LARGE xylosyl- and glucuronyltransferase 1)
- RXYLT1 (ribitol xylosyltransferase 1)
- POMT1 (protein O-mannosyltransferase 1)
- B4GAT1 (beta-1,4-glucuronyltransferase 1)
- TGDS (TDP-glucose 4,6-dehydratase)
- POMT2 (protein O-mannosyltransferase 2)
- INPP5K (inositol polyphosphate-5-phosphatase K)
- POMGNT1 (protein O-linked mannose N-acetylglucosaminyltransferase 1 (beta 1,2-))
- SIL1 (SIL1 nucleotide exchange factor)
- FKRP (fukutin related protein)
- POMK (protein O-mannose kinase)
- POMGNT2 (protein O-linked mannose N-acetylglucosaminyltransferase 2 (beta 1,4-))
- B3GALNT2 (beta-1,3-N-acetylgalactosaminyltransferase 2)
- CRPPA (CDP-L-ribitol pyrophosphorylase A)

Disease: Metatarsal Valgus
UMLS: C4082144
